Curated Gene Ontology annotations of one organism
Evidence codes: ISS sequence or structural similarity

molecular condensate scaffold activity (molecular function, GO:0140693)
- tp53 (Cellular tumor antigen p53): enables, ISS

promoter-specific chromatin binding (molecular function, GO:1990841)
- tp53: enables, ISS

cytoplasm (cellular component, GO:0005737)
- tp53: located in, ISS

mitochondrion (cellular component, GO:0005739)
- tp53: located in, ISS

nucleus (cellular component, GO:0005634)
- tp53: located in, ISS

DNA damage response (biological process, GO:0006974)
- tp53: involved in, ISS

positive regulation of transcription by RNA polymerase II (biological process, GO:0045944)
- tp53: involved in, ISS

Organism: Barbus barbus
